Organism: Xenopus laevis
Source: Xenbase phenotype annotations

Genes whose perturbation gives this phenotype (2):
- spib.L (Spi-B transcription factor L homeolog): morpholino injection PMID:18594023
- spib.S (Spi-B transcription factor S homeolog): morpholino injection PMID:18594023

Phenotype: abnormal myeloid cell morphology
Any unspecified morphological anomaly of the myeloid cell, such as, for example, abnormal shape or colour.
Identifier: XPO:0103082
Synonyms: abnormal morphology of myeloid cell
